# Abnormal circulating hormone concentration

Organism: Homo sapiens
Source: Human Phenotype Ontology gene annotations
Further genes annotated only to more specific terms: 536

Concentration of a hormone in the blood circulation outside of normal limits.

Genes with this phenotype in their diseases (2):
- PLIN1 (perilipin 1): PLIN1-related familial partial lipodystrophy (ORPHA:280356, frequent)
- ESR1 (estrogen receptor 1): Estrogen resistance syndrome (ORPHA:785, very frequent)

Identifier: HP:0003117
Synonyms: Abnormal circulating hormone level; Abnormality of circulating hormone level
Parent terms: is a Abnormality of the endocrine system
Child terms with annotated genes: Increased serum serotonin (11); Abnormal circulating leptin concentration (13); Abnormal circulating adrenocorticotropin concentration (48); Abnormal circulating catecholamine concentration (11); Abnormality of circulating glucocorticoid level (69); Abnormal circulating gonadotropin concentration (138); Abnormal circulating insulin-like growth factor 1 concentration (36); Abnormal adiponectin level (6); Abnormal circulating glucagon concentration (2); Abnormal circulating thyroid-stimulating hormone concentration (49); Abnormal circulating inhibin level (6); Abnormal circulating antimullerian hormone concentration (14); Abnormal circulating osteocalcin level (9); Abnormal circulating thyroid hormone concentration (42); Abnormal circulating growth hormone concentration (46); Abnormal pituitary glycoprotein hormone alpha subunit level (1); Abnormal circulating sex hormone concentration (124); Abnormal circulating erythropoietin concentration (4); Abnormal circulating insulin concentration (173); Abnormal circulating calcium-phosphate regulating hormone concentration (51); Abnormal gonadotropin-releasing hormone concentration (22); Abnormal circulating gastrin concentration (4); Decreased circulating thrombopoietin concentration (1); Reduced circulating insulin-like growth factor 2 concentration (1); Elevated circulating proinsulin concentration (1); Abnormal circulating fibroblast growth factor 23 concentration (1)
